Disease: congenital nonspherocytic hemolytic anemia 5
Species: Xenopus tropicalis
Database: Alliance of Genome Resources disease annotations
Description: A congenital nonspherocytic hemolytic anemia that has material basis in homozygous or compound heterozygous mutation in the HK1 gene, which encodes a form of hexokinase, on chromosome 10q22.
Identifier: DOID:0051006
Synonyms: CNSHA5; HEMOLYTIC ANEMIA DUE TO HEXOKINASE DEFICIENCY; Hexokinase Deficiency Hemolytic Anemia; Nonspherocytic Hemolytic Anemia, due to Hexokinase Deficiency
Parent terms: is a autosomal recessive disease; is a congenital nonspherocytic hemolytic anemia; is a inherited metabolic disorder
Evidence codes: IEA electronic annotation

Associated genes (1):
- hk1 (hexokinase 1): implicated via orthology, IEA based on HK1 (Hsa)
